# MEKK3

Organism: Homo sapiens
Source: Harmonizome dataset Kinase Library Serine Threonine Kinome Atlas
Set type: kinase
Association: substrate-kinase associations from high-thorughput phosphoproteomics data
Measurement: protein phosphorylation by PSPA

mitogen-activated protein kinase kinase kinase 3. This gene product is a 626-amino acid polypeptide that is 96.5% identical to mouse Mekk3. Its catalytic domain is closely related to those of several other kinases, including mouse Mekk2, tobacco NPK, and yeast Ste11. Northern blot analysis revealed a 4.6-kb transcript that appears to be ubiquitously expressed. This protein directly regulates the stress-activated protein kinase (SAPK) and extracellular signal-regulated protein kinase (ERK) pathways by activating SEK and MEK1/2 respectively; it does not regulate the p38 pathway. In cotransfection assays, it enhanced transcription from a nuclear factor kappa-B (NFKB)-dependent reporter gene, consistent with a role in the SAPK pathway. Alternatively spliced transcript variants encoding distinct isoforms have been observed. [provided by RefSeq, Jul 2008] (NCBI Entrez Gene Database, 4215)

Genes (100):
- STK3 (serine/threonine kinase 3)
- UTP15 (UTP15 small subunit processome component)
- CASP9 (caspase 9)
- C11orf52 (chromosome 11 open reading frame 52)
- PKP3 (plakophilin 3)
- ENAH (ENAH actin regulator)
- GCLM (glutamate-cysteine ligase modifier subunit)
- SELPLG (selectin P ligand)
- AIP (AHR interacting HSP90 co-chaperone)
- ARHGDIA (Rho GDP dissociation inhibitor alpha)
- AZI2 (5-azacytidine induced 2)
- DUSP16 (dual specificity phosphatase 16)
- DAPP1 (dual adaptor of phosphotyrosine and 3-phosphoinositides 1)
- LRCH2 (leucine rich repeats and calponin homology domain containing 2)
- STK4 (serine/threonine kinase 4)
- SENP3 (SUMO specific peptidase 3)
- SLC2A13 (solute carrier family 2 member 13)
- EPS8 (EGFR pathway substrate 8, signaling adaptor)
- SDCBP (syndecan binding protein)
- CCDC85C (coiled-coil domain containing 85C)
- KCNMB4 (potassium calcium-activated channel subfamily M regulatory beta subunit 4)
- SLC20A2 (solute carrier family 20 member 2)
- EIF5B (eukaryotic translation initiation factor 5B)
- TTN (titin)
- GTF3C2 (general transcription factor IIIC subunit 2)
- PAK6 (p21 (RAC1) activated kinase 6)
- BMPR2 (bone morphogenetic protein receptor type 2)
- FRMD4B (FERM domain containing 4B)
- SCAMP4 (secretory carrier membrane protein 4)
- KCNQ2 (potassium voltage-gated channel subfamily Q member 2)
- KCNQ3 (potassium voltage-gated channel subfamily Q member 3)
- SEC62 (SEC62 preprotein translocation factor)
- NADK (NAD kinase)
- CAPN1 (calpain 1)
- EIF4B (eukaryotic translation initiation factor 4B)
- GIPC1 (GIPC PDZ domain containing family member 1)
- CASKIN2 (CASK interacting protein 2)
- ARPC5 (actin related protein 2/3 complex subunit 5)
- EXPH5 (exophilin 5)
- PAK2 (p21 (RAC1) activated kinase 2)
- FYB1 (FYN binding protein 1)
- POLR2E (RNA polymerase II, I and III subunit E)
- ZNF638 (zinc finger protein 638)
- PRKCA (protein kinase C alpha)
- SNRK (SNF related kinase)
- SLC12A5 (solute carrier family 12 member 5)
- STK26 (serine/threonine kinase 26)
- RRBP1 (ribosome binding protein 1)
- YTHDF1 (YTH N6-methyladenosine RNA binding protein F1)
- GIPC3 (GIPC PDZ domain containing family member 3)
- LPAR1 (lysophosphatidic acid receptor 1)
- DST (dystonin)
- ODF2 (outer dense fiber of sperm tails 2)
- CBX3 (chromobox 3)
- SHOC2 (SHOC2 leucine rich repeat scaffold protein)
- RPL4 (ribosomal protein L4)
- RACK1 (receptor for activated C kinase 1)
- SPIRE1 (spire type actin nucleation factor 1)
- SYNM (synemin)
- PNP (purine nucleoside phosphorylase)
- CDR2L (cerebellar degeneration related protein 2 like)
- PPHLN1 (periphilin 1)
- MAP2 (microtubule associated protein 2)
- DYNLT1 (dynein light chain Tctex-type 1)
- EVI2A (ecotropic viral integration site 2A)
- ADCY2 (adenylate cyclase 2)
- XRCC5 (X-ray repair cross complementing 5)
- RASA1 (RAS p21 protein activator 1)
- MARK2 (microtubule affinity regulating kinase 2)
- TPD52L2 (TPD52 like 2)
- CYTH2 (cytohesin 2)
- FRYL (FRY like transcription coactivator)
- PWP2 (PWP2 small subunit processome component)
- FERMT3 (FERM domain containing kindlin 3)
- ARHGAP21 (Rho GTPase activating protein 21)
- YTHDF2 (YTH N6-methyladenosine RNA binding protein F2)
- RBM15B (RNA binding motif protein 15B)
- FXYD1 (FXYD domain containing ion transport regulator 1)
- WAC (WW domain containing adaptor with coiled-coil)
- DCLRE1C (DNA cross-link repair 1C)
- ARHGEF26 (Rho guanine nucleotide exchange factor 26)
- STK38 (serine/threonine kinase 38)
- ATG4B (autophagy related 4B cysteine peptidase)
- PTK2 (protein tyrosine kinase 2)
- ATP8B1 (ATPase phospholipid transporting 8B1)
- RHPN2 (rhophilin Rho GTPase binding protein 2)
- MAP4K2 (mitogen-activated protein kinase kinase kinase kinase 2)
- TARDBP (TAR DNA binding protein)
- RBM8A (RNA binding motif protein 8A)
- GPATCH2L (G-patch domain containing 2 like)
- MET (MET proto-oncogene, receptor tyrosine kinase)
- RASGEF1A (RasGEF domain family member 1A)
- BLVRA (biliverdin reductase A)
- REEP3 (receptor accessory protein 3)
- PLEKHH1 (pleckstrin homology, MyTH4 and FERM domain containing H1)
- TKT (transketolase)
- SYNRG (synergin gamma)
- TGM1 (transglutaminase 1)
- EIF3A (eukaryotic translation initiation factor 3 subunit A)
- PYM1 (PYM1 exon junction complex associated factor)
